Gene list: SOX17
Species: Mus musculus
Database: Enrichr library JASPAR PWM Mouse 2025
Set type: genes with a predicted binding motif of a transcription factor near the promoter
Resource: https://jaspar.elixir.no/

Genes (2500):
A1bg, Aadacl4, Aanat, Abca4, Abcb11, Abcb1b, Abcb8, Abcg1, Abhd12b, Abhd2, Abhd3, Abi1, Abl1, Ablim1, Acaa1a, Acaca, Acad10, Acad9, Acbd6, Acbd7, Aco1, Acot1, Acot13, Acot9, Acoxl,
Acrv1, Acsbg1, ACSM2B, Actbl2, Actl6a, Actl9, Actr1b, Actr5, Adam20, Adam29, Adam7, Adamdec1, Adap2, Adar, Adat2, Adat3, Adck1, Adck5, Adcy10, Adcy4, Adcy8, Adgra1, Adgrb3, Adgrf3, Adh7,
Adpgk, Adra1b, Adrb2, Agap1, Agbl3, Agl, Agtr1a, Agtr2, Agxt, Agxt2, Ahcy, Aif1, Aim2, Aipl1, Ak4, Akap11, Akap12, Akap14, Akap4, Akap9, Akr1b10, Akr1d1, Aldh1a1, Aldh7a1, Aldh8a1,
Alg13, Alkbh3, Alkbh8, Alox5ap, Alpk3, ALPP, Alyref, Ambp, Amn1, Amot, Anapc15, Anapc7, Ang, Angel1, Angptl3, Ank3, Ankmy1, Ankrd2, Ankrd37, Ankrd40, Ankrd55, Anks3, Ankub1, Anxa10, Anxa13,
Anxa3, Aoc1, Aox1, Ap1b1, Apbb1ip, Apcs, Apex2, Aph1b, Apip, Aplp1, Apoa4, Apoc3, Apol7a, Apool, Aptx, AQP12B, Aqp4, Arap1, Arb2a, Arf5, Arfgap1, Arhgap28, Arhgap29, Arhgap36, Arhgef11,
Arhgef2, Arhgef26, Arhgef33, Arid5b, Arih2, Arl11, Arl14, Arl5b, Arl6ip1, Arl6ip5, Arl9, Armc3, Armcx6, Arpp19, Arsj, Art3, As3mt, Asb5, Asb8, Ascc3, Ascl4, Asic5, Aspm, Aspscr1, Asz1,
Atat1, Atf3, Atg14, Atg2a, Atg3, Atg4a, Atg4d, Atp11c, Atp1a4, Atp2b3, Atp6v0d2, Atp6v1b1, Atp6v1h, Atp8a2, Atxn3, Aurkc, Avpr1b, Awat1, B2m, B4galt3, B4galt7, B4gat1, B9d1, Baalc, Banf2,
Batf, Bbof1, Bbs9, Bckdha, Bcl2a1a, Bcl2l12, Bcl2l15, Bcl9l, Bend5, Bex2, Bex4, Birc2, Bmp10, Bmp15, Bmp3, Bnip3, Bnipl, BOD1L1, BOLA2B, Borcs5, Bpi, Bpifa1, Bpifa3, Bpnt1, Brf2,
Bricd5, Brms1l, Bsph1, Btbd6, Btf3l4, Btg2, Btn1a1, Bub1b, BUB1B-PAK6, C1d, C1qtnf2, C1qtnf5, C1qtnf6, C1QTNF9B, C2cd3, C4a, C4bp, C8b, Ca13, Ca2, Ca5b, Ca6, Cacna1c, Cacna2d4, Cacnb3,
Cacng1, Calcrl, Cald1, Calhm4, Camkv, Caml, Capn10, Capn12, Capn13, Capn8, Capsl, Capza2, Casd1, Casp12, Casp2, Casq1, Casq2, Cav1, Cavin4, Cbln1, Cbr1, Cbr3, Cby2, Ccdc14, Ccdc15,
Ccdc157, Ccdc159, Ccdc172, Ccdc178, Ccdc184, Ccdc186, Ccdc192, Ccdc201, Ccdc24, Ccdc3, Ccdc30, Ccdc34, Ccdc78, Ccdc93, Ccdc97, Ccl11, CCL21, Ccl24, Ccl28, Ccl8, Ccn4, Ccna1, Ccnb3, Ccndbp1, Ccni,
Ccnyl1, Ccr1, Ccrl2, Cct6a, Cct6b, Cct8, Cd101, Cd160, Cd163, Cd1d1, Cd200r1, Cd209a, Cd209b, Cd226, Cd247, Cd24a, Cd300c, Cd300lf, Cd300lg, Cd3e, Cd5, Cd53, Cd55, Cd59a, Cd74,
Cd79a, CD8B2, Cd96, Cdc123, Cdc16, Cdc25c, Cdc40, Cdc42ep2, Cdc5l, Cdca2, Cdca3, Cdca7l, Cdh15, Cdh17, Cdh18, Cdh4, Cdh9, Cdhr4, Cdhr5, Cdk16, Cdk20, Cdk2ap1, Cdk3, Cdkal1, Cdkn1b,
Cdrt4, CDY2A, Cela1, Celsr3, Cenpp, Cep44, Cep57l1, Cep72, Cep83, Cers1, Ces1g, CES2, CES3, Ces4a, Cfap107, Cfap126, Cfap141, Cfap45, Cfap69, Cfap73, Cfap95, Cfdp1, Cfhr1, Cfi, Chac2,
Champ1, Chchd4, Chd7, Chd8, Chia1, Chit1, Chmp1b, Chmp6, Chn1, Chodl, Chordc1, Chrm1, Chrm2, Chrna1, Chrna2, Chrna4, Chrna5, Chrnb3, Chrne, Chrng, Chst7, Chst9, Ciao3, Cib3, Cimip2a,
Cimip6, Cimip7, Ckb, Cks1b, Clasp1, Clasrp, Clcn1, Clcn6, Cldn10, Cldn17, Cldn20, CLDN34, Cldn4, Cldn5, Cldnd2, Clec10a, Clec2d, Clec3a, CLEC4C, Clec5a, Clec7a, Clec9a, Clk4, Cln6, Clps,
Clrn1, Clrn3, Clu, Cmc4, Cngb1, Cngb3, Cnot6l, Cnot7, Cntln, Cntn6, Cntrl, Coa4, Coasy, Col27a1, Col4a2, Col6a2, Colec12, Colgalt1, Colq, Commd1, Commd10, Commd3, Copa, Cops3, Coq3,
Coro1b, Cox17, Cox20, Cox6c, Cox7b2, Cpa4, Cpne2, Cpne4, Cpox, Cpt1a, Cpt2, Cpvl, Cpxcr1, Crabp1, Crb1, Creb3l4, Crebzf, Crisp1, Crisp3, Crispld1, Crls1, Crocc2, Crot, Crtc1, Cryba1,
Crybg2, Crygs, Csf2, Csf3r, Csgalnact1, CSHL1, Csn1s1, Csnk2a2ip, Csrp1, Csrp2, Csrp3, Cst3, Csta1, Cstf2t, Cstl1, CT45A10, CTAG1B, Ctif, Ctnnbl1, Ctns, Ctps1, Ctsc, Ctss, Cul2, Cul4b,
Cul9, Cuta, Cuzd1, Cwc22, Cwc25, Cwf19l1, Cxcl10, Cxcl12, Cxcl17, Cxcl3, Cxcl9, Cxcr2, Cyb561d1, Cyb5a, Cyb5b, Cylc1, Cyp19a1, Cyp1a1, Cyp1b1, CYP21A2, CYP2A7, CYP2C18, CYP3A5, CYP4F12, CYP4F2,
CYP4F8, Cyp7a1, Cyp7b1, Cyria, D2hgdh, Dact1, Dact3, Dand5, Dapl1, Daxx, Dbn1, Dcaf1, DCAF8L1, Dcakd, Dclre1c, Dcp2, Dcstamp, Dcun1d1, Dcx, Ddah1, Ddit4l, Ddo, Ddx1, Ddx11, Ddx18,
Ddx25, Ddx27, Ddx39a, Ddx39b, Ddx52, Ddx56, Cr2, Defa6, DEFB103B, DEFB105B, DEFB110, DEFB125, DEFB130B, DEFB131B, DEFB132, DEFB135, Degs1, Dera, Derl1, Dffa, Dgat2l6, DGCR6L, Dgka, Dglucy, Dguok,
Dhcr24, Dhfr, Dhrs3, Dhrs7, Dhx34, Dhx40, Dido1, Dipk1c, Dipk2b, Diras2, Dis3, Disp1, Dixdc1, Dlc1, Dlec1, Dlgap1, Dlk2, Dlst, Dlx6, Dmac1, Dmac2, Dmrta1, Dnaaf8, Dnah12, DNAH7,
Dnah8, Dnaja2, Dnaja4, Dnajb4, Dnajc14, Dnajc27, Dnajc5, Dnajc5b, Dnajc6, Dnase1l1, Dnase1l3, Dnase2b, Dnmt3b, Dnmt3l, Dpep2, Dpep2nb, Dpep3, Dpp10, Dpp6, Drd3, Drg2, Dscam, Dsg1a, Dsg3, Dsg4,
Dspp, Dstn, Dusp10, Dusp12, Dusp18, Dusp29, Dym, Dync2i2, Dync2li1, DYNLT1, DYNLT2, Dysf, Eapp, Ear3, Ebag9, Eci2, Ect2, Ect2l, Edar, Edaradd, Edc4, Edn1, Edn3, Efcab12, Efcab14,
Efcab8, Efcab9, Efhc2, Efhd1, Efl1, Egr1, Ehf, Eid3, Eif1ax, Eif3j1, Eif4a3, Eif4e2, Eif4e3, Eif4enif1, Eif5, Eif5a2, Eipr1, Elac1, Elfn1, Elob, Elovl2, Elovl5, Elp2, Elp5, Emb,
Emc2, Emc9, Emcn, Endog, Engase, Eno1, Enthd1, Entpd4, Entpd5, Epc1, Epcip, Epgn, Epha7, Epx, Epyc, Ercc3, Ercc6, Ereg, Erh, Erich2, Erich3, Erich6b, Erlin2, Ermard, Ero1b,
ERVFRD-1, Esm1, Espnl, Etv3l, Eva1c, Evi5l, Evl, Exd2, Exosc10, Exph5, Ext1, F8a, F9, Fabp2, Fabp6, Fabp9, Fahd2a, Faim, Fam110d, Fam114a2, Fam124b, Fam169a, FAM9B, Fbxl15, Fbxo15,
Fbxo22, Fbxo38, Fbxo44, Fbxo47, Fbxo8, Fbxw10, Fbxw2, Fbxw20, Fcer1a, Fcmr, Fcrl1, Fcsk, Fdft1, Ffar1, Fgd6, Fgf10, Fgf6, Fgfbp1, Fgfr4, Fibp, Figla, Fjx1, Fkbp11, Flad1, Flg2,
Flt4, Flywch1, Flywch2, Fmnl3, Fmo4, Fmr1nb, Fnbp1l, Fndc7, Fndc9, Fos, Foxc1, Foxi2, Foxj2, Foxn4, Fpr2, Frem3, Frey1, Frk, Frmd7, Frmpd3, Frrs1l, Fsd1, Fsd2, Fshr, Fstl1,
Fstl5, Fth1, FTL, Fubp1, Fuca2, Fundc1, Fyn, Fzr1, G6pc3, Gabra4, Gabrb1, Gabrg1, Gabrp, Gadl1, Gal3st3, Galc, Galnt11, Galntl6, Galp, Galr2, Gapdh, Gapt, Gapvd1, Garin3, Gars1,
Gast, Gatb, Gbp5, Gbp6, Gcsam, Gdf2, Gdnf, Ggt5, Ggt6, Ghrhr, Gid8, Gimap6, Gimd1, Gin1, Gipc1, Gja8, Gjd2, Gje1, Gkn2, Glipr1l1, Glipr1l2, Glipr2, Glmn, Gls2, Glyatl3,
Gmfb, Gmpr, Gna13, Gnal, Gnat3, Gng10, Gngt1, Gnl3, Gns, Golga3, Golph3l, Gon7, Got1l1, Gpam, Gpatch11, Gpc2, Gpcpd1, Gphb5, Gpnmb, Gpr137c, Gpr141, Gpr142, Gpr15lg, Gpr171, Gpr180,
Gpr22, Gpr31, Gpr34, Gpr35, Gpr37, Gpr39, Gpr52, Gpr65, Gpr83, Gpr87, Gprasp2, Gprc5d, Gpt2, Gpx6, Gramd2b, Gramd4, GRAPL, Grb10, Grb14, Grhl2, Gria1, Grin3b, Gripap1, Grm3, Grn,
Gsdma, Gsdmc, Gsk3b, Gspt2, Gstm1, Gsto2, Gstp1, GTF2H2C, Gtpbp10, Gucy2c, Gzmb, Gzmk, H1f1, H1f3, H2ab2, H2ac4, H2al3, H2ap, H2bc13, H2bc4, H2BC5, H4C15, Hacd3, Hagh, Haghl,
Hamp, Hao1, Hapln2, Haus3, Havcr1, Havcr2, Hba-x, HBA2, Hc, Hcfc1r1, Hcrt, Hcst, Hdac9, Heatr3, Heatr5b, Hectd3, Hecw1, Helq, Hemgn, Hfe, Hgd, Hgfac, Hhla1, Hid1, Hif1an,
Higd1c, Hilpda, Hint3, HLA-DMB, HLA-DQB2, HLA-DRB5, Hmcn2, Hmgn5, Hoxa3, Hoxa6, Hoxb1, Hoxb3, Hrnr, Hsd17b12, Hsd3b1, Hsp90aa1, Hspa5, Hspa9, Hspb6, Htr2b, Huwe1, Hycc2, Iapp, Ibsp, Idh3a,
Ido2, Ifi211, Ifit1bl2, Ifit3, Ifna7, Ifne, Ifng, Igfbp6, Ikzf2, Il11ra1, Il12rb2, Il13, Il13ra2, Il1a, Il1b, Il1f10, Il1r2, Il1rapl1, Il1rl2, Il2, Il22, Il3, Il31, Il36g, Il36rn,
Il5, Il6, Il9r, Ilf2, Inha, Inhca, Inpp4a, INS, Insl5, Ints12, Ints14, Ints3, Ints4, Ipo5, Ipo8, Ipo9, Iqcc, Iqcf1, Iqcj, Iqub, Irag2, Irak1, Irf6, Isca1, ISOC2,
Itch, Itga10, Itga2, Itga6, Itgav, Itgb5, Itgbl1, Ivd, Jarid2, Jcad, Jchain, Jhy, Jkamp, Jmjd1c, Jmjd6, Jph4, Kat2b, Kbtbd6, Kcnab1, Kcnd1, Kcnh8, Kcnj13, Kcnj14, Kcnj15, Kcnj5,
Kcnk13, Kcnmb3, Kcnn3, Kcns3, Kcnv2, Kctd14, Kctd15, Kctd18, Kctd20, Kctd4, Kctd7, Kctd9, Kdm6b, KHDC1L, KIAA2012, Kif24, Kif3c, Kif4-ps, Kif5a, KIR2DL4, Kiss1, Klf17, Klf7, Klhdc10, Klhl25,
Klhl28, Klhl31, Klhl38, Klhl4, Klhl40, Klk1, Klk6, Klk9, Klrb1, Klrc1, Kmt5b, Kmt5c, Kncn, Kndc1, Kng1, Knl1, Kpna2, Krt12, Krt18, Krt19, Krt36, Krt5, KRTAP10-11, Krtap11-1, KRTAP13-2,
KRTAP13-3, Krtap16-1, Krtap27-1, KRTAP4-12, KRTAP4-3, KRTAP4-5, KRTAP5-11, Krtap5-2, Ky, Kyat1, L1td1, L3mbtl4, Lactb, Lair1, Lalba, Lamc3, Lamp1, Lancl1, Lancl2, Lancl3, Large2, Larp4b, Lasp1, Lats1, Lce1m,
Nrl, Lcn9, Lcp2, Lctl, Ldhal6b, Ldhc, Ldhd, Ldlrad1, Leap2, Lekr1, Leng8, Leprot, Lgi4, Lgsn, Lhfpl3, Liat1, LILRB5, Limd1, Lin28a, Lin7c, Lipf, Lipg, Liph, Lipi, Lipm,
Litafd, Lkaaear1, Llgl1, Llph, Lmbrd2, Lmod2, Lnp1, Lnpk, Lnx2, LOC107987479, LOC112694756, LPA, Lpar4, Lpgat1, Lpp, Lrfn3, Lrig1, Lrmda, Lrp10, Lrrc3c, Lrrc43, Lrrc58, Lrrc8b, Lrrcc1, Lrrtm3,
Lsg1, Lsm4, Lsm5, LY6S, Lyrm2, Lyrm9, Lysmd1, Lysmd2, M6pr, Macc1, Mad2l1bp, Magea10, Mageb16, Mageb18, Mageb2, Mageb6-ps, Maged1, Magel2, Magix, Majin, Mal2, Man2c1, Manea, Map2k2, Map2k7,
Map4k5, Map7d3, Mapk1, Mapk8, Mapre2, Marchf11, Marcks, Marco, Matn2, Pcm1, Mbd3l1, Mbd4, Mbl2, Mboat4, Mcm3, Mcm6, Mcm7, Mcrip1, Mdfic2, Meak7, Med10, Med12, Med18, Med23, Meiob,
Mesp1, Metap1d, Metap2, Mettl16, Mettl22, Mettl23, Mettl24, Mettl27, METTL2B, Mettl9, Mex3b, Mfn1, Mgam, Mgam2-ps, Mgat5b, Mgp, Mgst1, Mical3, Micu3, Mid2, Miga1, Milr1, Mindy4, MIURF, Mknk1,
Mllt10, Mmab, Mmp12, Mmp13, Mmp19, Mnd1, Mns1, Mob3c, Morn4, Mpeg1, Mphosph9, Mplkip, Mpp3, Mpz, Mpzl2, Mras, Mrgprx1, Mroh1, Mroh2b, Mrpl13, Mrpl23, Mrpl34, Mrpl36, Mrpl4, Mrpl44,
Mrpl45, Mrpl52, Mrpl53, Mrpl9, Mrps14, Mrps15, Mrps18a, Mrps18c, Mrps2, Mrps24, Mrps26, Mrps35, Mrps9, Ms4a2, Ms4a3, Ms4a5, MS4A6A, Msantd3, Msantd5, Msgn1, Msh3, Msrb2, Mterf2, Mterf4, Mthfd1l,
Mthfd2l, Mtm1, Mtmr12, Mtmr9, Mto1, Mtrfr, Muc20, MUC3B, Mucl3, Mus81, Musk, Mybpc3, Mycbp, Mycl, Myef2, Myh15, Myl12b, Mylk3, Mylk4, Myo15b, Myo1a, Myo5c, Myo7a, Myocd, Myoz1,
Myrfl, Mzb1, Naa40, Naalad2, Naaladl1, Nabp1, Nampt, Nanog, Ncapg, Nckap1l, Ncln, Ncr1, Ncstn, Ndfip1, Ndfip2, Ndufa9, Ndufab1, Ndufaf4, Ndufb2, Ndufb3, Ndufs2, Ndufs4, Ndufs7, Neil2, Nek4,
Nek9, Neu3, Neu4, Nfatc2ip, Nfatc4, Nrf1, Nfia, Nfib, Nhsl2, Nhsl3, Nifk, Nipsnap3a, Nisch, Nkx2-6, Nlrc4, Nlrp10, Nlrp12, Nlrp14, Nlrp1a, Nlrp4e, Nlrp9b, Nme3, Nme4, Nmral1, Nmt1,
Noc3l, Nod1, Nom1, Nono, Nopchap1, Nova1, Nox1, Nox3, Nppa, Nprl3, Npw, Nr0b2, Nr2c2, Nr2e3, Tec, Nr5a2, Nras, Nrde2, Nrep, Nrxn1, Nsfl1c, NT5C1B-RDH14, Nt5dc1, Nt5dc2, Nt5m,
Ntrk2, Nts, Nubp2, Nubpl, Nudcd3, Nudt14, Nudt2, Nudt21, Nudt5, Numbl, Nup210l, Nup62, Nupr1, Nupr2, Nvl, Nxf3, Nxpe2, Nxt1, Nxt2, Nyx, Oas1b, Oas2, Obp2b, Oc90, Ocm,
Ocrl, Odam, Odaph, Odf1, Ogfr, Ogt, Olah, Olfm2, Olfml2b, Omd, Omg, Oosp2, Opn5, Or10a2, Or10a3, Or10ad1, OR10AG1, Or10d3, Or10g3, Or10g6, Or10g9, OR10H2, Or10q1, Or10s1, Or10v1,
Or10w1, Or10x1, Or11h6, Or11h7, OR12D3, Or13a1, Or13c3, Or13d1, OR13F1, Or13g1, OR14A2, OR14C36, OR1A2, Or1b1, Or1d2, OR1I1, Or1n1, Or1q1, Or1s2, OR2A1, Or2a14, Or2a25, OR2A4, Or2ag2, OR2AJ1,
OR2AK2, Or2b6, Or2d3, Or2h1, Or2k2, Or2l13, Or2t1, OR2T5, OR2T7, Or2v2, Or2w1, Or2y1, Or3a1, Or4a15, OR4A16, Or4a47, Or4b1, Or4c12, Or4c15, OR4C16, OR4C45, OR4C46, OR4C5, OR4C6, Or4d1,
Or4d10, Or4d2, Or4f17, OR4F29, Or4f6, Or4k1, Or4k15, Or4l1, Or4p4, Or4s2, OR4X1, OR4X2, Or51a7, Or51b6, OR51C1, Or51e2, Or51f1, Or51f2, Or51q1, OR51T1, OR51V1, Or52a5, Or52b6, Or52d1, Or52e4,
OR52E6, Or52h1, Or52j3, Or52k2, Or52n1, Or52n2, Or52n4, Or52r1, Or56a3, Or56a4, Or56b1, OR56B4, Or5a1, OR5AC2, Or5al1, Or5an1, Or5b12, Or5b3, OR5BS1, Or5d14, Or5d18, Or5d3, OR5F1, OR5H15, Or5i1,
OR5J2, OR5K2, Or5k3, OR5K4, OR5L1, OR5M1, Or5m9, OR5P2, OR5P3, OR5T2, OR5T3, Or5v1, OR5W2, Or6b1, Or6b3, Or6c1, Or6c3, Or6c6, Or6c65, Or6c75, Or6c76, Or6f1, Or6k2, Or6k6, Or6n2,
Or6x1, OR7A17, OR7D4, OR7E24, OR7G1, OR7G2, OR7G3, Or8b12, Or8b3, Or8d1, Or8d2, OR8G5, OR8H3, Or8k1, Or8k3, OR8K5, OR8S1, OR8U1, Or8u3, Or9g4, OR9H1, Or9i1, Or9k2, Or9q1, Or9q2,
Orc5, Os9, Ostc, Ostn, Otoa, Otol1, Mia, Otud6a, P2ry12, P4ha2, Pabir3, Pabpc6, Pacrgl, Pafah2, Paip2b, Pan3, Pappa, Paqr8, Parp16, Parp9, Pasd1, Pate3, Pate4, Pbrm1, Pcbd1,
Pcdha10, Pcdha11, Pcdha2, Pcdha4, Pcdha9, Pcdhb1, Pcdhb11, Pcdhb12, Pcdhb4, Pcdhb5, Pcdhb6, Pcdhb7, Pcdhga1, Pcdhga10, Pcdhga3, Pcdhga4, Pcdhga5, Pcdhga6, Pcdhga8, Pcdhga9, Pcdhgb2, Pcdhgb7, Pcdhgc4, Pcgf2, Pck2,
Pcmt1, Pcolce2, Pcsk1, Pctp, Pdcd1lg2, Pdcl, Pdcl3, Pde2a, Pde6a, Pde6h, Pdgfra, Pdha1, Pdhx, Pdia4, Pdia6, Pdk4, Pdss1, Pdzd2, Pdzd9, Pdzk1, Pear1, Pecam1, Pef1, Peli1, Pex11g,
Pex14, Pex16, Pex2, Pex26, Pex3, Pfdn5, Pgap1, Pgcka1, Pgghg, Pgk1, Pgk2, Pglyrp1, Pgm3, Phaf1, Phc1, Phc3, Phf11, Phf12, Phf20, Phgdh, Phka2, Phldb2, Phtf2, Pias1, Pias2,
Pias4, Pibf1, Pif1, Piga, Pigg, Pigh, Pigm, Pigo, Pigp, Pigr, Pik3c3, Pikfyve, Pim3, Pimreg, Pinx1, Pir, Pitpnb, Pkd1l1, Pkd1l3, Pkd2l2, Pkhd1, Pla2g12a, Pla2g4c, Pla2g6, Plekho2,
Plekhs1, Plk4, Plp2, Plppr2, Plppr3, Plppr5, Plscr1, Plscr4, Plscr5, Plxna3, Pm20d1, Pmel, Pmepa1, Pmfbp1, Pmpcb, Pnkd, Pnma8a, Pnrc1, Polg2, Poln, Polr1b, Polr1d, Polrmt, Pom121l12, Pot1a,
Potefam1, Pou3f1, Pou5f2, Pou6f2, Ppdpf, Ppfia2, Ppih, Ppm1a, Ppm1f, Ppme1, Ppp1ca, Ppp1cb, Ppp1r14d, Ppp1r37, Ppp1r3a, Ppp1r3b, Ppp1r9a, Ppp4r3c1, Ppt1, PRAMEF7, Prdm14, Prdm4, Prex2, Prickle3, Prkcb,
Prkcq, Prkcsh, Prkd2, Prl, Prlr, Prnp, Prok2, Prorp, Proser3, Prox2, Prpf18, Prpsap2, Prr18, PRR23B, Prr9, Prrc1, Prss2, Prss56, Prss8, Prx, Psd2, Psen1, Psma4, Psma7, Psmb10,
Psmb3, Psmb4, Psmd12, Psmd6, Psme1, Psme2, Psph, Psrc1, Pter, Ptger2, Ptgr2, Ptn, Ptp4a1, Ptpn3, Ptpn6, Ptprc, Ptprcap, Ptrh2, Pum2, Pus3, Pwwp3b, PWWP4, Pxdn, Pmp22, Pym1,
Pyroxd1, Pzp2, Qsox1, Qtrt2, Rab13, Rab19, Rab1a, Rab27b, Rab3b, Rab40b, Rab5a, Rab5b, Rab8a, Rabep2, Rad21l, Rad51b, Rad9b, Rai2, Ramac, Ranbp10, Ranbp3l, Ranbp6, Rap2b, Rapsn, Rara,
Rb1cc1, RBAK-RBAKDN, Rbbp8, Rbis, Rbm19, Rbm22, Rbm25, Rbm4, Rbm47, Rbm4b, Rbm7, Rbmx2, Rbmxl1, RBMXL3, RBMY1D, Rcan1, Rdh11, Rdh16, Rec114, Recql, REG1A, REG1B, Rere, Rfx2, Rgs20,
Rgs21, Rgs3, Rgsl1, Rhot2, Ribc2, Rictor, Riox2, Rmdn2, Rnase1, Rnase4, RNASE7, Rnase9, Rnaseh1, RNF103-CHMP3, Rnf114, Rnf128, Zfp36, Rnf19a, Rnf2, Rnf207, Rnf216, Rnf223, Rnf26, Rora, Rorb,
Rpap2, Rpe65, Rph3a, Rpl15, Rpl22, Rpl28, Rpl38, Rprd2, Rps14, Rps16, Rps6ka3, Rptn, Rrh, Rrp1b, Rrs1, Rsbn1, Rsph10b, Rsu1, Rtl8c, Rtl9, Rtn1, Rtp4, Rundc3a, Ruvbl1, Ruvbl2,
Rwdd2a, Rwdd3, Rxfp1, Rxfp4, S100a5, S100a6, S100a9, S100z, S1pr4, Saa4, Saal1, Sack1a, Sacs, Samd3, Samsn1, Sap30bp, Sapcd1, Sar1a, Sarm1, Saxo1, Saxo2, Sbsn, Scaf8, Scarb2, Sccpdh,
SCGB1C2, SCGB2A1, Scgb3a2, Scimp, Scin, Scn10a, Scn3a, Scn4a, Scn9a, Sco2, Sdc1, Sdhaf1, Sdhaf4, Sdhc, Sec11c, Sele, Selenbp1, Selenoi, Sell, Selplg, Sem1, Sema4f, Senp2, Senp7, Septin10,
Septin14, Septin3, Septin6, Serbp1, Serinc1, Serinc3, SERPINA1, Serpina1f, SERPINA3, Serpina5, Serpina7, Serpina9, SERPINB1, Serpinb10, Serpinb11, Serpinb12, SERPINB3, Serpinb5, Serpinb6a, Serpinb9, Sesn3, Setd2, Sf3a1, Sfrp4, Sfxn1,
Sgce, Sgk3, Sgms2, Sgo1, SGO2, Sh2d1a, Sh2d2a, Sh2d4b, Sh2d6, Sh3bgrl, Sh3rf2, Shc3, Shf, Shkbp1, Shoc1, Siae, SIAH1, Sipa1, Sipa1l3, Sirpb1a, Sirt4, Six5, Six6, Ska1, Skap2,
Slamf1, Slamf9, Slc10a2, Slc10a6, Slc11a1, Slc12a1, Slc12a3, Slc13a1, Slc13a2, Slc16a12, Slc16a4, Dda1, Slc22a12, Slc22a13, Slc22a14, SLC22A9, Slc25a2, Slc25a30, Slc25a31, SLC25A52, Slc26a1, Slc28a2, Slc29a2, Slc2a7, Slc34a2,
Slc35a5, Slc35f2, Slc35f5, Slc36a1, Slc36a3, Slc38a1, Slc38a4, Slc38a5, Slc39a10, Slc39a12, Slc39a2, Slc45a2, Slc46a3, Slc48a1, Slc4a1ap, Slc5a1, Slc5a12, Slc5a2, Slc5a9, SLC60A2, Slc6a20b, Slc6a4, Slc7a13, Slc8a1, Slc9a7,
SLC9C2, SLCO1A2, SLCO1B1, Slco1c1, SLCO6A1, Slf2, SLFN11, SLFN12L, Slit3, Slpi, SLX1A, Slx9, Smarcad1, Smarcal1, Smc1b, Smc5, Smco2, Smg9, Smim10l1, Smim30, Smim9, Smpdl3a, Smpx, Smyd1, Snap23,
Snapc1, Snd1, Snf8, Snrpf, Snrpn, Snx10, Snx4, Snx7, Soat1, Soat2, Sod1, Sox30, Sox6, Sp7, Spaar, Spaca6, Spag11a, Spag16, Spag6, Spam1, Spart, Spata13, Spata16, Spata17, Spata21,
SPATA31A1, SPATA31F1, Spata31g1, Spata31h1, Spata4, Spata46, Spata6l, Spc25, SPDYE21, Specc1, Spg21, SPIN2B, Spink13, Spink14, Spink5, SPINK9, Spint4, Spmap2, Spmip1, Spmip10, Spmip5, Spns1, Spon1, Spop, Sppl2a,
Sprr3, Spsb3, Sptlc3, Srfbp1, Srp54a, Srprb, Srrm4, Srrt, Srsf10, Srsf4, Ssr3, Sstr5, SSX4B, ST20-MTHFS, St3gal3, St7l, Stab1, Stag3, Stambpl1, Stard3, Stim2, Stk24, Stk32a, Stk4, Stmn2,
Stmn3, Stmnd1, Stom, Stoml3, Stpg4, Stx18, Styx, Suclg1, Suco, Sufu, Sugt1, SULT1A4, Sult1b1, Sult2a1, Sun2, SUPT20HL2, Svs3a, Sycp3, Syn2, Syne1, Syne4, Sytl3, Taar2, TAAR8, Tac4,
Tada2a, Tafa2, Tank, Tars2, Tas1r3, TAS2R1, TAS2R10, TAS2R13, TAS2R14, Tas2r142-ps5, Tas2r146-ps1, TAS2R40, TAS2R60, Tbata, Tbc1d21, Tbc1d32, Tbce, Tbcel, Tc2n, Tcaf1, Tcea1, Tceal6, Tceal9, Tcf20, Tcf7l2,
Tchh, Tchhl1, Tcim, TCL1B, Tcn2, TCP10L, Tdp2, Tecrl, Teddm1a, Tekt1, Telo2, Tenm2, Tenm4, Tent5b, Terf2, Tesk1, Tex10, Tex13d, Tex29, Tex35, Tex38, Tex47, Tfap2b, Tfap2d, Tfeb,
Tff1, Tfpi2, Tg, Tgfbrap1, Tgm4, Tgm6, Themis2, Thg1l, Thoc2, Thsd7a, Thsd8, Tia1, Tiam1, Tifab, Tigd3, Tigit, Timd4, Timmdc1, Tinag, Tinagl1, Tjp3, Tkt, Tktl2, Tln2, Tlr6,
Tlr8, Tm7sf3, Tmbim1, Tmc1, Tmc2, Tmco5a, Tmeff2, Tmem100, Tmem106b, Tmem123, Tmem131l, Tmem154, Tmem167, Tmem17, Tmem174, Tmem178b, Tmem179, Tmem182, Tmem205, Tmem207, Tmem212, Tmem214, Tmem217, Tmem223, Tmem225,
Tmem232, Tmem242, Tmem248, Tmem250, Tmem252, Tmem258, Tmem259, Tmem26, Tmem275, Tmem278, Tmem35a, Tmem35b, Tmem38b, Tmem47, Tmem60, Tmem61, Tmem62, Tmem63c, Tmem69, Tmem95, Tmigd1, Tmod1, Tmod3, Tmprss11e, Tmprss7,
Tmsb10, TMSB4Y, Tmt1a, Tnfaip8, TNFAIP8L2-SCNM1, TNFRSF10D, Tnfrsf11b, Tnfrsf19, Tnfsf10, Tnfsf9, Tnn, Tnp1, Tns2, Togaram1, Top1, Tox2, TP63, Tpbg, Tph2, Tpm4, Tpte, Trabd, Traf3ip2, Traf7, Tram1l1,
Trappc5, Trappc6b, Trat1, Trex2, Trhr, Trim10, Trim2, Trim26, Trim31, Trim37, Trim38, Trim43b, Trim45, Trim5, Trim59, TRIM6-TRIM34, Trip10, Trir, Trmt11, Trmu, Trp53rkb, Trpv2, Tsbp1, Tsnaxip1, Tspan10,
Tspan13, Tspan3, Tspan32, Tspan8, Tssk4, Tssk6, Ttc23, Ttc3, Ttc39a, Ttc39c, Ttc9b, Ttr, Tubal3, Tubgcp5, Tusc3, Twsg1, Txn2, Txnip, Txnl4a, Tyw2, Uba7, Ubash3b, Ubb, Ubd, Ube2e3,
Ube2q2, Ube2u, Ube2v2, Ubr1, Ubr7, Ucma, Ugt1a1, UGT1A3, Ugt1a6a, Ugt1a7c, Ugt2a1, Ugt2a2, Ulk2, Umod, Unc79, Unk, Upp1, Uroc1, Usf1, Uso1, Usp15, Usp18, Usp33, Usp40, Usp44,
Usp5, UTP14C, Vamp1, Vcam1, Vcl, Vdac2, Vegfd, Veph1, Vezt, Vim, Vipas39, Vipr2, Vit, Vldlr, VN1R4, VN1R5, Vps28, Vps29, Vps35l, Vps41, Vps72, Vsig1, Vsig10l, Vsig10l2, Vsnl1,
Vtn, Vwa2, Vwa3b, Vwa5a, Wbp1, Wdfy1, Wdr17, Wdr54, Wdr55, Wdr62, Wdr77, Wfdc11, Wfdc13, Wfikkn2, Wipf2, Wscd1, Wwp2, Xbp1, Xirp1, Xk, Xkr7, Xpo4, Rad51, Xrcc4, Ybey,
Yes1, Yipf1, Yipf7, Yju2, Ykt6, Ythdf3, Zan, Zbtb11, Zbtb14, Zbtb17, Zbtb32, Zbtb33, Zbtb7a, Zc2hc1a, Zc2hc1b, Zc3h10, Zcchc12, Zcwpw2, Zdhhc9, Zfp14, Zfp212, Zfp239, Zfp287, Zfp30, Zfp329,
Zfp414, Zfp42, Zfp46, Zfp473, Zfp518b, Zfp532, Zfp541, Zfp691, Zfp697, Zfp775, Zfp800, Zfp830, Zfp879, Zik1, Zkscan4, Zmat4, Zmym1, Zmynd10, ZNF233, ZNF266, ZNF292, ZNF34, ZNF358, ZNF420, ZNF429,
ZNF444, ZNF449, ZNF475, ZNF483, ZNF510, ZNF519, ZNF558, ZNF561, ZNF605, ZNF688, ZNF724, ZNF747, ZNF780A, ZNF839, ZNF845, Zpld1, Zscan12, Zscan18, Zscan20, Zscan21, Zscan26, Zswim5, Zwilch, Zwint, Zzz3
